AIAR
Caenorhabditis elegans, WormBase anatomy annotations

Amphid interneuron

Identifier: WBbt:0003987
Parent terms: is a head neuron; is a AIA; is a embryonic cell; part of ventral ganglion (ant)

Genes expressed here (41):
- acc-2 (Acetylcholine-gated chloride channel subunit acc-2): uncertain, WBPaper00060815
- ace-3 (Carboxylic ester hydrolase): WBPaper00049020
- ace-4 (Carboxylic ester hydrolase): WBPaper00049020
- calu-1 (EF-hand domain-containing protein;Reticulocalbin-3): WBPaper00065201
- ceh-6 (Homeobox protein ceh-6): WBPaper00040986
- cho-1 (High-affinity choline transporter 1): WBPaper00044605; WBPaper00049020; WBPaper00060815
- ckr-1 (G-protein coupled receptors family 1 profile domain-containing protein): WBPaper00062141
- cng-1 (Cyclic nucleotide-binding domain-containing protein): WBPaper00038243
- cog-1 (Homeobox domain-containing protein): WBPaper00005610; WBPaper00060123
- del-4 (Amiloride-sensitive sodium channel): WBPaper00053550
- dkf-1 (Serine/threonine-protein kinase dkf-1): WBPaper00027322
- efn-2 (Ephrin RBD domain-containing protein): WBPaper00044067
- egl-13 (HMG box domain-containing protein;Transcription factor egl-13): WBPaper00062453 | enriched, WBPaper00061340
- flp-1 (SQPNFLRF-amide): WBPaper00024197
- flp-2 (SPREPIRF-amide): WBPaper00024197; WBPaper00044605 | enriched, WBPaper00061340
- gcy-28 (Receptor-type guanylate cyclase gcy-28): WBPaper00038243; WBPaper00044605
- glc-3 (Ig-like domain-containing protein): WBPaper00060815 | enriched, WBPaper00061340
- glr-2 (Glutamate receptor 2): WBPaper00004567; WBPaper00024385; WBPaper00044605; 2 more
- gpa-2 (Guanine nucleotide-binding protein alpha-2 subunit): WBPaper00002707
- gpla-1 (Bursicon): WBPaper00035174
- ins-1 (Insulin-like peptide INSL5): WBPaper00028460; WBPaper00028757; WBPaper00044605; 2 more | enriched, WBPaper00061340
- lgc-56 (Ligand-Gated ion Channel;Ligand-gated ion channel 50): WBPaper00060815
- mgl-1 (G-protein coupled receptors family 3 profile domain-containing protein;putative metabotropic glutamate receptor mgl-1): WBPaper00032082; WBPaper00044605; WBPaper00052914; 1 more | enriched, WBPaper00061340
- mgl-3 (G-protein coupled receptors family 3 profile domain-containing protein): WBPaper00060815
- mod-1 (Serotonin-gated chloride channel mod-1): WBPaper00032881; WBPaper00040967
- mps-4 (MinK-related peptide, potassium channel accessory subunit protein 4): WBPaper00025063
- nmur-1 (G-protein coupled receptors family 1 profile domain-containing protein): WBPaper00059641
- npr-11 (Putative neuropeptide Y receptor 11): WBPaper00036088; WBPaper00059878
- npr-5 (G-protein coupled receptors family 1 profile domain-containing protein): WBPaper00033064
- ntr-2 (Nematocin receptor 2): WBPaper00041684
- pnc-1 (nicotinamidase): WBPaper00045161
- rig-4 (Protein sidekick homolog): uncertain, WBPaper00033047
- scd-2 (ALK tyrosine kinase receptor homolog scd-2): WBPaper00038243; WBPaper00044605
- sra-11 (Serpentine receptor class alpha-11): WBPaper00004727; WBPaper00024232; WBPaper00060815; 1 more
- srab-4 (Serpentine Receptor, class AB (Class A-like)): WBPaper00024667
- srh-269 (Serpentine Receptor, class H): uncertain, WBPaper00053510
- ttx-3 (LIM/homeobox protein ttx-3): WBPaper00004727; WBPaper00044605; WBPaper00060123 | enriched, WBPaper00061340
- unc-103 (Cyclic nucleotide-binding domain-containing protein;Potassium voltage-gated channel unc-103): WBPaper00027020
- unc-17 (Vesicular acetylcholine transporter unc-17): WBPaper00004727; WBPaper00049020 | enriched, WBPaper00061340
- unc-39 (Homeobox protein unc-39): WBPaper00060123; WBPaper00060815 | enriched, WBPaper00061340
- vglu-2 (Major facilitator superfamily (MFS) profile domain-containing protein): WBPaper00058928

Genes expressed here: WBPaper00060123 (13):
- ceh-39 (Homeobox protein ceh-39)
- ceh-38 (Homeobox protein ceh-38;One cut domain family member)
- ceh-82 (Homeobox domain-containing protein)
- ceh-74 (Homeobox domain-containing protein)
- ceh-100 (Homeobox domain-containing protein)
- ceh-44 (Homeobox protein cut-like ceh-44)
- ceh-30 (Homeobox protein ceh-30)
- ceh-48 (One cut domain family member)
- ceh-88 (Homeobox domain-containing protein)
- ceh-58 (Homeobox domain-containing protein)
- ceh-89 (Homeodomain-only protein)
- ceh-21 (Homeobox protein ceh-21)
- ceh-41 (Homeobox domain-containing protein)

Genes expressed here: enriched, WBPaper00061340 (292):
F54G2.1, inx-1, ZC449.4, znf-474, ceh-17, B0034.7, unc-79, iglr-1, flp-19, tkr-1, H04M03.12, C10E2.5, T24D5.2, F54E4.3, F48E8.8, H23L24.1, pde-3, gpa-7, F53G12.9, nlp-15, K03H6.5, tent-5, ten-1, tpan-1, W05H12.1,
ptr-5, C24D10.49, cdh-4, F52D10.4, srd-32, zig-8, F56F10.2, gln-2, ZK863.1, cccp-1, pgal-1, hsp-16.41, npr-27, glb-33, epg-5, nssp-51, nlp-35, ssp-28, egl-8, rab-37, ptb-1, lgc-4, snt-4, T24H10.4, cutl-15,
sue-1, rgs-6, glb-13, srh-60, egl-10, C50E3.6, tyra-2, F46G10.2, D1081.4, K01A6.6, cah-1, rfip-2, ctbp-1, jnk-1, K10C8.4, tbc-7, hsp-16.2, T09B9.5, phat-6, twk-49, ZK849.1, del-7, coel-1, egl-21, T06F4.1,
twk-40, acr-8, sgcb-1, W01A8.2, pghm-1, tsp-20, ZK816.1, nssp-60, egl-3, glc-4, Y54G2A.16, exc-7, snt-5, B0250.18, F46C5.2, srsx-16, ceh-62, fbxa-152, lgc-46, ceh-24, nlp-57, inx-19, sbt-1, nssp-84, odr-3,
rbf-1, glb-19, twk-48, nlp-1, lst-4, gnrr-2, str-97, cysl-1, Y73F8A.5, W02D9.4, T19D12.6, ssu-2, prhg-1, tag-180, madd-4, T14B1.1, chs-2, nssp-50, rig-3, cutl-3, vab-23, F16B4.6, clip-1, nssp-32, unc-76,
str-90, T10B5.4, ric-19, rab-19, C55C3.8, F28E10.1, rhgf-2, rfl-1, calf-1, C56G2.4, rin-1, mrp-6, F21D5.9, dmsr-1, lron-5, C08F1.8, Y4C6B.2, W06D11.3, adm-2, gur-5, F32B6.4, mpz-1, glb-18, F32D1.3, C25D7.5,
C17E7.12, F21A3.2, dmsr-2, F20A1.4, rimb-1, Y106G6G.2, pes-7, glr-8, hot-3, his-37, bkip-1, die-1, acr-12, grk-1, fox-1, qui-1, iglr-3, R08D7.5, slc-17.1, ins-10, nssp-56, F20B6.4, clec-84, eya-1, fozi-1,
fbxb-15, unc-6, K02F2.5, B0207.2, ZK287.1, pdfr-1, C14A11.5, mls-2, R07E4.1, nssp-73, sri-18, C46C2.3, dkf-2, R13H7.2, C15B12.2, ida-1, nhr-40, slo-2, glb-32, pkc-2, F35H12.6, Y57G11C.22, Y57A10C.9, ZC443.2, C37C3.11,
F53G12.8, Y54G2A.26, F27B3.6, R13H4.7, F40H3.1, spk-1, hot-9, lgc-38, cpna-3, kcnl-1, lim-9, akap-1, unc-13, npr-23, clc-3, Y54E10BL.3, unc-41, unc-36, ncs-2, ccdc-149, nrx-1, frpr-10, trpa-1, F10E7.9, C16D9.6,
R07A4.2, hpo-30, flp-12, rpy-1, elks-1, K08B5.1, exp-2, hgrs-1, B0563.6, ZK930.4, nhx-5, cest-19, F27C1.4, nep-26, mihp-1, syd-1, tyra-3, nssp-42, abts-3, sphr-1, gopc-1, his-41, lin-2, bus-1, Y64G10A.7,
sprr-1, mec-2, B0222.15, ephx-1, kin-29, gpa-16, nssp-18, marc-5, tbc-8, jkk-1, dmsr-8, R12B2.8, pqn-65, gpr-158, tbc-18, nssp-35, gnrr-1, hmg-12, Y66D12A.13, osp-1, B0198.3, nssp-23, mdl-1, snt-3, lad-2,
ser-3, hst-3.2, dmd-10, ncam-1, srd-16, acc-4, nrsn-1, fbxb-33, cab-1, srb-16, ins-18, W05E10.2, ZC581.9, gpc-2, cla-1, C24H10.2, sipa-1
